Organism: Homo sapiens
Source: Probes & Drugs

Targets (5):
- CTSD (cathepsin D): inhibitor; biochemical pActivity 7.74
- CTSE (cathepsin E): inhibitor; biochemical pActivity 9.3
- PGA5 (pepsinogen A5): inhibitor; biochemical pActivity 7.96
- PGC (progastricsin): inhibitor; biochemical pActivity 9.05
- REN1: biochemical pActivity 9.16

Compound: PMID8410973C3
